WNT Signaling in Hepatocellular Carcinoma
Homo sapiens, Enrichr library Elsevier Pathway Collection

Set type: genes taking part in a curated pathway
Resource: http://www.transgene.ru/disease-pathways/

Genes (15):
- APC (APC regulator of Wnt signaling pathway)
- AXIN1 (axin 1)
- CSNK1A1 (casein kinase 1 alpha 1)
- CTNNB1 (catenin beta 1)
- DVL1 (dishevelled segment polarity protein 1)
- FOS (Fos proto-oncogene, AP-1 transcription factor subunit)
- FZD7 (frizzled class receptor 7)
- GSK3B (glycogen synthase kinase 3 beta)
- HIF1A (hypoxia inducible factor 1 subunit alpha)
- JUN (Jun proto-oncogene, AP-1 transcription factor subunit)
- LEF1 (lymphoid enhancer binding factor 1)
- LRP5 (LDL receptor related protein 5)
- LRP6 (LDL receptor related protein 6)
- MYC (MYC proto-oncogene, bHLH transcription factor)
- TCF4 (transcription factor 4)
